PFOCR Pathway Figure Associations 2023
Organism: Homo sapiens
Source: Harmonizome

FAS, LPL, TG (PMC3073545__F2; Endocannabinoids in Liver Disease (Pathway Figure Optical Character Recognition, ))
SMAD1, SMAD4, SMAD5, SMAD6 (PMC3111669__F2; BMP signaling and its blocking (Pathway Figure Optical Character Recognition, ))
AHR, C5, CS (PMC1782564__F6; Hypothesized asthma cascade in hapten immune contact sensitized mice, consist of B-1 cell- to immunoglobulin M- (IgM) to complement-driven airway responses (Pathway Figure Optical Character Recognition, ))
APC, BUB1, BUB3, PLK1, SMC3 (PMC2783576__F2; Mitotic removal of cohesin in humans: In humans, cohesins (pink) are removed from chromosome arms in prophase in a Plk1-dependent pathway (Pathway Figure Optical Character Recognition, ))
AKT1, INSR, PDK1, SGK1 (PMC2993798__F6; A conserved insulin signaling pathway in C (Pathway Figure Optical Character Recognition, ))
PDK1, RHEB, STRADA (PMC3104248__F2; Genetic mutations of signaling molecules implicated in mTOR pathway (red Xs) (Pathway Figure Optical Character Recognition, ))
BAD, MDM2, TSC1, TSC2 (PMC2698322__F4; Key proteins regulated by PKB that are involved in metabolism (yellow); cell cycle progression (green); cellular growth (red); cell survival and apoptosis (blue); angiogenesis (orange) and neurological processes (purple) (Pathway Figure Optical Character Recognition, ))
AHR, AHRR, AIP, ARNT, E2F2 (PMC2953915__F7; Model of E2F2-mediated regulation of the Ahr pathway (Pathway Figure Optical Character Recognition, ))
CD40, SMAD2, SMAD3 (PMC3233625__F3; Pleiotropic functions of EAPII/TTRAP/TDP2. (Pathway Figure Optical Character Recognition, ))
GRB2, PDK1, SOS1, TPO (PMC3246295__F2; Gab2 interactions with binding partners (Pathway Figure Optical Character Recognition, ))
ATRN, MC4R, MGRN1, TSG101 (PMC3099707__F10; Dual MC4R signaling model to account for "rescue" of Ay phenotype by alterations in MC4R trafficking (Pathway Figure Optical Character Recognition, ))
GRB2, MTOR, PI3, PTEN (PMC1434604__F1; Sites of action for reactive oxygen species in the regulation of the insulin signaling pathway (Pathway Figure Optical Character Recognition, ))
B3GALT4, GAL, SAT2 (PMC2409816__F1; Schematic representation of the major pathways of ganglioside biosynthesis (Pathway Figure Optical Character Recognition, ))
MYD88, PDCD4, TLR4 (PMC2895370__F1; TLR4 signaling: The MyD88-dependent pathway through PDCD4 (Pathway Figure Optical Character Recognition, ))
ELF3, IRS1, RHEB, TG, TSC1 (PMC2692400__F1; Hormone and nutrient signaling pathways modulating leptin translation (Pathway Figure Optical Character Recognition, ))
BDNF, FADD, FAS (PMC2828612__F1; Putative mechanism by which the UPS acts downstream of BDNF/TrkB signaling to ultimately regulate Alpha-synuclein aggregation (Pathway Figure Optical Character Recognition, ))
ADO, APP, NDP (PMC2168724__F1; Coenzyme B12 biosynthesis in serovar Typhimurium (Pathway Figure Optical Character Recognition, ))
CD14, IRS1, IRS2, LBP, MMP9, TLR4 (PMC3198061__F3; In individuals with high macrophage aggregation around dead adipocytes as CLS, activation stimuli such as IL-1, lipopolysaccharide (LPS) and lipopolysaccharide binding protein (LBP), and TNFA bind to their appropriate membrane receptors (Pathway Figure Optical Character Recognition, ))
CS, EGF, EGFR, GRB2 (PMC2933544__F3; Proposed model of epidermal growth factor receptor (EGFR) aberrant activation and trafficking in the setting of cigarette smoke (CS) (Pathway Figure Optical Character Recognition, ))
NODAL, SMAD4, SRC (PMC3175751__F2; Schematic Overview of Nodal and Cripto-1 Signaling Pathways (Pathway Figure Optical Character Recognition, ))
BMPR2, LRP5, LRP6, SMAD1 (PMC3100780__F3; Integration of BMP, FGF and Wnt signalling at the level of Smad1 during neural induction (Pathway Figure Optical Character Recognition, ))
CDK2, CDK4, CDK6 (PMC3136711__F2; Qu on cell cycle (Pathway Figure Optical Character Recognition, ))
EGFR, FLT3, IGF1, MTOR, PTEN (PMC2612755__F5; A theoretical pancreatic endocrine tumor cell, smooth muscle cell (pericyte) or endothelial cell demonstrating the sites and mechanism of action of novel agents for the management of metastatic PETs (Pathway Figure Optical Character Recognition, ))
BCL10, CARD9, CASP1, IRF3, NOD2 (PMC3177754__F4; RIG-I Like Receptors and Their Signaling Crosstalk in the Regulation of Antiviral Immunity (Pathway Figure Optical Character Recognition, ))
FRS2, GRB2, SPRY2 (PMC185249__F3; Sprouty is a rapidly inducible negative regulator of fibroblast growth factor (FGF) pathway signaling (Pathway Figure Optical Character Recognition, ))
ATG12, ATG5, TLR7 (PMC2852112__F2; Anti-viral and pro-viral functions of autophagy (Pathway Figure Optical Character Recognition, ))
CLPS, LBP, MSRA (PMC2947987__F3; Genome of a Pathogenic Rhodococcus: Cooptive Virulence Underpinned by Key Gene Acquisitions (Pathway Figure Optical Character Recognition, ))
ATM, MTOR, TSC2 (PMC2840158__F6; Schematic showing cytoplasmic signaling pathway from ATM to TSC2 via LKB1 and AMPK to repress mTORC1 and induce autophagy (Pathway Figure Optical Character Recognition, ))
AGRP, MC4R, NPY, POMC, STAT3 (PMC198547__F8; Leptin action on the TRH neuron (Pathway Figure Optical Character Recognition, ))
FKRP, POMGNT1, POMT1, POMT2 (PMC2860379__F2; Genes affecting dystroglycan glycosylation associated with congenital muscular dystrophy (Pathway Figure Optical Character Recognition, ))
